Organism: Homo sapiens
Source: Enrichr library ARCHS4 TFs Coexp
Set type: genes whose expression correlates most with the named gene across public RNA-seq samples
Resource: http://amp.pharm.mssm.edu/archs4

Genes (299):
RP3-455H14.1 LIPH RP11-104H15.12 CTAGE1 DGCR5 RPS3AP46 CDIN1 FAM209A CTA-246H3.8 RP11-154D6.2 CAPZA3 RPL17P43 PPIL6 TRIM72 SPATA31D4 GBP1P1 TMEM31 C3orf22 OAZ3 AKNAD1 DRICH1 RP11-503N18.5 RP11-160C18.2 TEX55 ZNF66
PRM3 SYT12 SPANXN5 ODF1 GCM1 SPATA31D3 TTC39C RAD52 ZNF600 CACNA1A HERC2P5 LRRC37A9P CALR3 AFMID TXNDC2 SLC36A3 CFAP92 GSG1 ZNF493 KIF2B GOLGA8T SPATA17 AKAP4 GTSF1L PDGFA
RNF150 RSPH10B2 PIAS2 SPATA31A1 LRRC37A6P LRRC37A3 MMACHC SULT1A1 QTMAN RP11-307A17.2 RP11-403F21.4 NIFKP4 RP11-111M22.2 BTBD7P1 ZNF70 CEP152 PRSS58 TRIM42 SLC9A4 SEPTIN4 FAM209B NEK5 MARVELD2 ATP1A4 SPPL2C
RP11-266L9.3 RP11-384K6.6 AP4S1 ZNF713 RP5-860F19.8 IZUMO2 GOLGA6B AKAP3 PGBD4 SHOX AC002429.5 RPL30P11 AXDND1 ZNF665 RP5-928E24.4 ERCC4 TNP1 SPATA31C1 HMGN1P14 HSFY2 CATSPERG TBC1D3P1 ZSWIM1 U2AF1L4 CNR2
RP11-43P5.1 TBC1D26 TSSC2 CTD-2062F14.2 CST13P BROX CRPPA IBA57 RP13-254B10.1 PLAG1 RNASEH2B PPP1R2C PRM2 TTLL8 RP11-113I24.1 RSKR UBTFL9 C16orf78 GOLGA8G SPANXN2 RP11-24B13.2 SPATA31C2 LRRC37A11P C4orf36 ORC6
U51561.1 OR11K1P GARIN3 NMNAT1 UBTFL11 FNDC8 CXorf51B CDKL1 MORN3 AC105339.1 MYO10 PTGIR CTD-2008P7.6 TPPP2 RP5-1000K24.2 ZNF891 RP11-1379J22.7 OR2H1 GOLGA6A GOLGA6D MARVELD3 AC010980.2 SAG AC083899.1 SOX30
PA2G4P3 C1orf167 SPATA12 RNF133 LYPD4 PRSS37 CCDC196 FAM221A FAM124A SUZ12P1 PDE11A RAD21L1 KCTD19 MTPAP ZNF268 NEK8 GARIN2 RNF148 ZIM2 MAS1 SPATA31A3 ZNF969P CABS1 AC008686.1 DNAJB7
ZNF333 CHST5 SPATA31F1 OTOG TMCO2 GPLD1 FAM153A SLC25A45 XPNPEP3 MYO15A ALG14 RNASE11 DCUN1D3 HSFY1 RP11-354K4.1 ZNF383 EFCAB5 VDAC1P4 NUBPL RHD HMGB4 LRTM3 ZNF26 VWA5B1 SPATA31D5P
ABC7-42418200C9.1 RP11-360D2.1 TLCD2 VDAC1P8 GOLGA8F SLC60A2P1 C5AR2 RP11-526D8.7 ACTG1P17 ZNF688 RP1-34L19.1 ZNF716 KB-1980E6.2 CTD-2501B8.1 HTATSF1P1 SENP2 ZBTB8A SPATA31A7 MEIOC SPATA31F2P HSFY1P1 SPANXN1 SPATA31D1 MS4A2 GARIN6
FAM153CP GARIN1B LPIN3 ADAM6 CTD-2521M24.4 DUSP21 AC010886.2 TEX35 RP11-244K5.6 MYO3B CPAP FAM153B RP11-798K23.3 PDZD7 RSRC1 TSHZ1 FAM186A CCDC54 GPR35 TBC1D28 CSTL1 C10orf120 RP11-527L4.9 POU2F3 HSP90AB7P
SPATA4 AC004987.9 SPZ1 RPSAP48 C2orf78 LRRC36 PDE4C MTHFD2P1 RP11-484L7.1 BCDIN3D FER1L5 RP11-93O17.2 RP11-98J23.1 MYCBPAP KCNU1 SLC25A48 AC067940.1 RPS2P45 HNRNPA1P54 PCDHB1 MCF2L2 MOGAT3 ZNF556 METTL2A GPR85
GTF2IP12 ZYG11A HCAR1 RP11-294C11.11 TBC1D3G FBXL18 EMX2 LRRC74A BPIFA3 KLLN HERC2P8 C20orf173 NPFFR1 TRMT5 CA5A PCNX2 TMCO5B GIGYF2 TBC1D3F CCDC27 C21orf140 NSUN4 ADAMTS4 PRM1

Gene set: ZNF578 human tf ARCHS4 coexpression
